GO term: protein homodimerization activity
Species: Macaca mulatta
Database: Gene Ontology annotations
Description: Binding to an identical protein to form a homodimer.
Identifier: GO:0042803
Parent terms: is a identical protein binding; is a protein dimerization activity
Aspect: molecular function
Evidence codes: IBA biological aspect of ancestor; IEA electronic annotation; ISS sequence or structural similarity

Genes annotated directly (3):
- PTH1R (parathyroid hormone 1 receptor): enables, IBA; IEA
- TGFB2 (transforming growth factor beta 2): enables, ISS; IEA
- TRIM5 (tripartite motif containing 5): enables, IBA; IEA

Genes annotated directly: enables, IEA (536):
A0A1D5R8D2, A0A5F7ZAL9, A0A5F7ZRN1, ABCB10, ABCB7, ABCB9, ABCD1, ABCD2, ABCD3, ABCG1, ABCG4, ACHE, ACOD1, ACOT7, ACOX1, ACP3, ACSL6, ACTN4, ACVR1, ADA2, ADAM10, ADD2, ADIPOQ, ADRA2A, ADRA2C,
ADRB2, ADRB3, AGR2, AGXT, AIMP1, AKT1, ALDH1A3, ALDH3A2, ALS2, AMBP, AMELX, AMHR2, ANO1, ANO6, AOC1, AOX1, APOA2, APOA4, APOE, APPL1, APPL2, ARNT, ASMT, ATF2, ATF3,
ATG7, ATIC, ATP2A1, AXIN1, B2M, BARD1, BHLHE41, BLM, BLOC1S6, BLTP3B, BMPR1A, BNIP3L, BOK, BST2, C20H16orf89, CADM1, CADM3, CALCOCO2, CAMK2A, CAMK2B, CANT1, CARD9, CARNMT1, CASR, CAT,
CAV2, CCDC66, CCDC88A, CCL5, CD4, CDA, CDADC1, CDSN, CENPF, CEP131, CEP135, CEP43, CEP57, CER1, CGAS, CHEK2, CHKA, CHMP4B, CHMP4C, CHUK, CIB2, CIP2A, CISD2, CLCN1, CLEC2A,
CLN6, CLTRN, COL2A1, COL9A1, COL9A2, COMMD1, CORO1A, CPOX, CPQ, CR2, CREB3L3, CRPPA, CRYAB, CRYL1, CRYM, CSF1, CSF1R, CST7, CUBN, CYP2R1, DAB2IP, DARS2, DCK, DCLRE1B, DDIT3,
DEFA6, DGAT2, DGCR8, DGKD, DIAPH3, DNAAF19, DNM1, DNPH1, DNTTIP1, DPP4, DPY30, DPYD, DROSHA, DSCAML1, DSG2, DUSP29, ECE1, ECT2, EEA1, EFEMP2, EIF2AK1, ELAVL1, ENG, ENPP1, EPHX2,
EPM2A, EPRS1, ERBB4, ERN1, EXD2, EXT1, EXT2, F11R, F7HJH1, FAP, FBLN5, FBXO4, FCER1G, FECH, FGFR1, FGFR2, FICD, FLNA, FLRT3, FLT4, FMR1, FOXP3, FUT9, FXR1, FXR2,
FZD4, FZD9, G6PD, GADD45A, GALE, GBP3, GCA, GCH1, GDF15, GEN1, GGCT, GHR, GID8, GIMAP7, GLA, GLB1, GLCE, GLIPR2, GLUD1, GOLGA5, GPD1, GPD1L, GPRASP3, GREM1, GRHL1,
GRHPR, GRM6, GRPEL1, GRPEL2, GSS, GSTA4, GSTM4, GTF2A2, GYG1, GZMA, HAND1, HAND2, HARS1, HES1, HESX1, HEYL, HHEX, HIF1AN, HIP1, HIP1R, HM13, HMGCS1, HMOX1, HNF4A, HOOK1,
HPD, HPGDS, HPS4, HSD11B1, HSD17B1, HSD17B4, HSP90AA1, HSP90AB1, HSPB1, HSPB8, HVCN1, IDE, IDH1, IKBKB, IKBKG, IKZF3, IL17A, IL17D, IL17F, IL6R, IMPA1, IMPA2, INHBB, INPP5F, IRAK1,
IRAK2, IRAK3, IRF3, ISCU, ITPR1, JAM3, JAML, JCHAIN, KARS1, KCNH2, KCNN4, KIF20B, KIT, KLHL7, KLRF2, KMT2A, KNSTRN, KYNU, LCT, LDB1, LHPP, LPL, LRP4, LRP6, LRRK2,
MAP3K11, MAP3K12, MAP3K13, MAP3K5, MAPK4, MASP1, MFF, MFSD1, MGAT2, MID1, MID2, MIGA2, MIXL1, MLX, MMAA, MMACHC, MME, MMUT, MORC2, MSH2, MSI1, MSTN, MTHFD1L, MTPAP, MTUS2,
MUC13, MVD, MYH9, MYOD1, MYOM1, MYOM3, NAALADL1, NACC2, NADK2, NAGA, NDP, NECTIN1, NECTIN2, NECTIN3, NEUROG1, NFS1, NLGN4X, NLRC4, NOD1, NOG, NOS2, NPM1, NPR3, NQO2, NR0B2,
NR2C1, NR2F2, NR6A1, NRBP1, NTRK1, NUDT21, NUDT5, OXA1L, PADI2, PALB2, PANK3, PAPSS1, PARK7, PARP1, PAXX, PDCD10, PDCD6IP, PDGFA, PDGFB, PDGFRA, PDK2, PDLIM4, PDXK, PECAM1, PEX11A,
PEX11B, PEX7, PGRMC1, PHB2, PHETA2, PIP4K2A, PIP4K2B, PITPNM1, PKD2, PLD6, PLEK, PML, PNPO, PON1, PON2, PON3, PPCS, PRMT2, PRMT8, PRPH2, PRPS1, PRTFDC1, PSAP, PSMF1, PTGS2,
PTPA, PTPRO, PTPRT, PYCARD, QTRT2, RAB11FIP2, RAB11FIP3, RAB11FIP4, RABEP1, RABL3, RACK1, RAG1, RAP1GAP, RBM11, RBM44, RBPMS, RBPMS2, RCHY1, RDH5, RELA, RIPK1, RIPK2, RNF40, RNF8, ROM1,
RRAGA, S100A16, S100A5, S100A6, S100B, S100P, SARS1, SCARB2, SDCBP2, SDS, SEPTIN12, SERPINF2, SETMAR, SFPQ, SH3GLB1, SHMT1, SIRT6, SLC11A1, SLC25A14, SLC25A27, SLC26A5, SLC30A8, SLC33A1, SLC39A13, SLC3A2,
SLC4A1, SLC51A, SLC5A5, SLC8B1, SLIT2, SLK, SMAD3, SMAD4, SMCHD1, SMIM1, SNF8, SNRPC, SNX1, SNX2, SNX6, SNX9, SOD1, SOX6, SP1, SPPL2C, SPPL3, SRF, SRGAP2, SRR, SSBP1,
ST3GAL2, ST6GAL1, STARD3, STARD3NL, STAT1, STAT3, STAT5B, STC2, STING1, STK10, STK25, STK4, SUPV3L1, SYNDIG1, TARBP2, TARS2, TBC1D22A, TBX15, TCF3, TENM4, TERF1, TERF2, TERT, TFAP2B, TFAP4,
TFRC, THAP1, THBS1, THRSP, TIMM10, TKT, TM4SF19, TMEM132A, TMEM192, TMEM266, TMIGD1, TNNC1, TOP2A, TOX3, TP53BP2, TPCN1, TPD52L1, TPPP, TPR, TPST1, TPST2, TRIM37, TRIM8, TRNT1, TRPC6,
TSC2, TSG101, TSSK4, TTN, TYR, TYW5, UBA5, UCP2, UGT1A1, UPB1, USF1, UXS1, VAPA, VIL1, VPS25, VPS4B, WARS1, WDR54, WHR1, WRN, WWTR1, XDH, XPA, XPNPEP1, XPNPEP3,
YARS2, ZBTB1, ZBTB16, ZBTB38, ZBTB4, ZBTB7B, ZDHHC2, ZHX2, ZHX3, ZNF174, ZNF318

Genes annotated directly: enables, IEA; ISS (6):
NR0B1, ACTN1, CHRNA7, DNM1L, TPI1, FOXP2

Genes annotated directly: enables, ISS (4):
- ANG (angiogenin)
- APOA1 (apolipoprotein A1)
- NRF1 (nuclear respiratory factor 1)
- TYROBP (transmembrane immune signaling adaptor TYROBP)
